# PMC8097933-12885 2021 8233 MOESM1 ESM.docx-0-ABL1 ABL1

Organism: Homo sapiens
Source: Enrichr library Rummagene kinases
Set type: gene sets mined from supplementary tables of open-access papers
Resource: https://rummagene.com/

Genes (47):
AFF1, AKAP9, BCR, AXL, BIRC2, AFF3, ATF1, AR, BCL2L1, ARID1A, BAP1, ATR, BRIP1, BCL2, ARID2, ALK, AMER1, AKT1, BLM, ATM, BCL11B, BIRC3, BCL2L2, AKT2, ASXL1,
ACVR2A, BCL6, ARNT, BRD3, BRAF, BMPR1A, ABL2, BIRC5, ADAMTS20, BCL10, BCL9, AKT3, ADGRB3, BTK, AURKB, AURKC, BLNK, AURKA, APC, ATRX, BCL3, BCL11A

Study: PMC8097933
